Organism: Homo sapiens
Source: Enrichr library Azimuth 2023
Set type: marker genes of a cell type
Resource: https://azimuth.hubmapconsortium.org/

Genes (9):
KIAA1217, MEIS2, HS3ST4, SORCS1, SEMA3E, EGFEM1P, SEMA5A, TOX, TRPM3

Gene list: Motor Cortex-subclass-Layer 6 Glutamatergic Neuron, Corticothalamic-Projecting
